Endosialin (CD248)
Therapeutic Target Database, clinical trial target

Gene: CD248
Synonyms: Tumor endothelial marker 1; Tumor Endothelial Marker 1 (TEM-1); TEM1; CD164L1
Function: May play a role in tumor angiogenesis.

Drugs by highest clinical status
Phase 2: MORAb-004 (modulator); Ontuxizumab (inhibitor)
